WikiPathway 2023 Human
Organism: Homo sapiens
Source: Enrichr
Each entry lists genes taking part in a curated pathway.

G6PD, RPIA, RPE, PGLS, TALDO1, PGD, TKT (Pentose Phosphate Metabolism WP134)
CES1, ESD, PON1, PON3, PON2, CES5A, LIPA, CES2 (Phase I Biotransformations Non P450 WP136)
TGFB1, PPP3R1, MYEF2, RASGRF1, STAT3, AKT1, AKT2, NFKB1 (Transcription Factors Regulate miRNAs Related To Cardiac Hypertrophy WP1559)
CYP2A6, CYP2B6, AOX1, FMO3, UGT1A4, UGT1A9 (Nicotine Metabolism In Liver Cells WP1600)
ACOX1, SCP2, HSD17B4, ACAA1 (Peroxisomal Beta Oxidation Of Tetracosanoyl CoA WP1941)
MB, NOS3, AOX1, HBA1, NOS1, XDH, MT-CO1, NOS2 (Effects Of Nitric Oxide WP1995)
HDAC5, LEFTY2, LEFTY1, TLX3, STAT3, TLX2, SRF, TLX1 (Cell Differentiation Index WP2029)
CDK6, PIK3R1, MYC, E2F3, TP53, CDC42 (Metastatic Brain Tumor WP2249)
NF1, PTPN11, BRAF, GRB2, RAF1, SOS1 (Pilocytic Astrocytoma WP2253)
GAP43, MAG, CNP, MSN, PLP1, MBP, TPPP (Glial Cell Differentiation WP2276)
XPO5, DICER1, DROSHA, DGCR8, RAN, TARBP2 (miRNA Biogenesis WP2338)
LDHA, GPD1, TPI1, SLC2A1, PPARG, GPAT3, HIF1A, GAPDH (HIF1A And PPARG Regulation Of Glycolysis WP2456)
NMNAT1, TDO2, AFMID, QPRT, HAAO, KYNU, KMO, NADSYN1 (NAD Biosynthesis II From Tryptophan WP2485)
MSRA, CYP1A2, MSRB3, CYP1B1, MSRB2 (Sulindac Metabolic Pathway WP2542)
CES1, BCHE, CES2 (Heroin Metabolism WP2645)
ERI1, XPO5, AGO2, DICER1, DROSHA, DGCR8 (exRNA Mechanism Of Action And Biogenesis WP2805)
CES1, BCHE, CYP3A4, CES2 (Cocaine Metabolism WP2826)
PCSK9, LDLR (PCSK9 Mediated LDL Receptor Degradation WP2846)
STAT3, MAPK3, MAPK1, EGFR, JAK1 (TCA Cycle Nutrient Use And Invasiveness Of Ovarian Cancer WP2868)
DDX1, DROSHA, NBN, ATM, DGCR8, MRE11, RAD50 (DDX1 As A Regulatory Component Of The Drosha Microprocessor WP2942)
HMGCL, HMGCS2, OXCT1, BDH1, ACAT1 (Ketone Bodies Synthesis And Degradation WP311)
CXCL12, ERBB4, MYB, RGS16, PRL, KLF2 (EV Release From Cardiac Cells And Their Functional Effects WP3297)
EGR1, SOX2, MYC, TRIM71, KLF4, POU5F1 (Let 7 Inhibition Of ES Cell Reprogramming WP3299)
APOBEC3G, CBFB, CUL5, UBB, RUNX1, ELOB, ELOC, RBX1 (Dual Hijack Model Of Vif In HIV Infection WP3300)
XPO1, EIF5A, XPO4, IGF2BP1 (eIF5A Regulation In Response To Inhibition Of The Nuclear Export System WP3302)
FTO, IRX3, TBX1, IRX5, ARID5B, PRDM16, UCP1, PPARGC1A (FTO Obesity Variant Mechanism WP3407)
PCSK9, LDLR (Evolocumab Mechanism To Reduce LDL Cholesterol WP3408)
IDH1, MECP2, IDH2, MBD3, TDG, TET2, TET1, DNMT1 (Cytosine Methylation WP3585)
HEY1, VEGFC, HIF1AN, HES1, HIF1A, VEGFA, VEGFB (MicroRNA For Targeting Cancer Growth And Vascularization In Glioblastoma WP3593)
PTBP1, STK11, CTDSP1, STRADB, SIX4, PRKAA1 (Mir 124 Predicted Interactions With Cell Cycle And Differentiation WP3595)
ID1, CDKN1A, ID2, USP1, ARCN1 (miR 517 Relationship With ARCN1 And USP1 WP3596)
CYP2A6, NAT2, CYP1A2, XDH (Caffeine And Theobromine Metabolism WP3633)
INSR, TBC1D4, IRS1, RPS6KB1, RPS6, AKT2, SLC2A4, MTOR (Insulin Signaling In Adipocytes Normal Condition WP3634)
INSR, TBC1D4, IRS1, RPS6KB1, RPS6, AKT2, SLC2A4, MTOR (Insulin Signaling In Adipocytes Diabetic Condition WP3635)
RHOA, TGFB3, ARHGAP29, IRF6, WNT1, TFAP2A, TP63 (Hypothetical Craniofacial Development Pathway WP3655)
WNT6, ABCB1, CDKN1A, BCL2L1, HIF1A, TP53 (lncRNA Mediated Mechanisms Of Therapeutic Resistance WP3672)
CTSB, IL1B, PYCARD, CASP1, NFKB1, NOX1, TLR4 (Nanomaterial Induced Inflammasome Activation WP3890)
NQO1, EPHX1, GSTM1, DHDH, MPO, CYP2E1 (Benzene Metabolism WP3891)
HJV, ID1, TMPRSS6, HFE, HAMP, SMAD7, BMP6 (Hfe Effect On Hepcidin Production WP3924)
TLR2, RELA, SPI1, IRAK1, TRAF6, APOE, NFKB2, TLR4 (ApoE And miR 146 In Inflammation And Atherosclerosis WP3926)
